Organism: Drosophila melanogaster
Source: Gene Ontology annotations
Aspect: cellular component
Evidence codes: IBA biological aspect of ancestor

Genes annotated directly (2):
- Atg2 (Autophagy-related 2): is active in, IBA
- Atg5 (Autophagy-related 5): is active in, IBA

GO term: phagophore
A disk-like structure that expands, rounds up into a cup-shaped structure, and eventually closes around its cargo (for example cytoplasmic components) to become an autophagosome or Cvt vesicle.
Identifier: GO:0061908
Parent terms: is a cellular anatomical structure; part of cytoplasm
